Organism: Homo sapiens
Source: Harmonizome dataset ENCODE Transcription Factor Binding Site Profiles
Set type: transcription factor binding site profile
Association: gene-transcription factor binding site profile associations by binding of transcription factor near transcription start site of gene in cell line
Measurement: transcription factor DNA-binding by ChIP-seq

Genes (2162):
A1BG, A1BG-AS1, A4GALT, AAAS, AACS, AADAT, AAGAB, AAK1, AAMDC, AAMP, AANAT, AAR2, AARD, AARS1, AARS2, AARSD1, AASDH, AASDHPPT, AATF, ABAT, ABCA11P, ABCA12, ABCA17P, ABCA2, ABCA3,
ABCA5, ABCA7, ABCB10, ABCB6, ABCB7, ABCB8, ABCB9, ABCC1, ABCC10, ABCC13, ABCC3, ABCC4, ABCC5, ABCD1, ABCD3, ABCD4, ABCE1, ABCF2, ABCF3, ABCG2, ABHD1, ABHD10, ABHD11, ABHD12, ABHD13,
ABHD14A, ABHD14A-ACY1, ABHD14B, ABHD15, ABHD16B, ABHD17A, ABHD17B, ABHD17C, ABHD18, ABHD2, ABHD3, ABHD4, ABHD5, ABHD6, ABHD8, ABI1, ABI2, ABL1, ABL2, ABLIM2, ABRACL, ABT1, ABTB1, ABTB2, ABTB3,
ACAA1, ACAA2, ACACA, ACAD10, ACAD11, ACAD8, ACAD9, ACADL, ACADM, ACADS, ACADSB, ACADVL, ACAP2, ACAP3, ACAT1, ACAT2, ACBD3, ACBD4, ACBD5, ACBD6, ACBD7, ACCS, ACD, ACER2, ACER3,
ACIN1, ACLY, ACO1, ACO2, ACOT1, ACOT13, ACOT2, ACOT4, ACOT7, ACOT8, ACOT9, ACOX1, ACOX3, ACP1, ACP2, ACP3, ACP6, ACRBP, ACSF2, ACSF3, ACSL1, ACSL3, ACSM3, ACSS2, ACSS3,
ACTA2, ACTB, ACTG1, ACTL10, ACTL6A, ACTMAP, ACTN1, ACTN3, ACTN4, ACTR10, ACTR1A, ACTR1B, ACTR2, ACTR3, ACTR3B, ACTR3C, ACTR5, ACTR6, ACTR8, ACTRT3, ACVR1, ACVR1B, ACVR1C, ACVR2A, ACVR2B,
ACY1, ACYP1, ACYP2, ADA, ADAM10, ADAM11, ADAM15, ADAM17, ADAM1A, ADAM22, ADAM32, ADAM8, ADAM9, ADAMTS1, ADAMTS15, ADAMTS17, ADAMTS19, ADAMTS6, ADAMTS9, ADAMTS9-AS2, ADAMTSL4, ADAMTSL5, ADAP1, ADAP2, ADAR,
ADARB1, ADAT1, ADAT2, ADAT3, ADCK1, ADCK2, ADCK5, ADCY1, ADCY10, ADCY3, ADCY4, ADCY6, ADCY9, ADD1, ADGRA3, ADGRE2, ADGRE5, ADGRF2P, ADGRF3, ADGRF4, ADGRG1, ADGRG3, ADGRG6, ADGRL1, ADGRV1,
ADH5, ADHFE1, ADI1, ADIG, ADIPOR1, ADIPOR2, ADIRF, ADISSP, ADK, ADM, ADM2, ADM5, ADNP, ADNP2, ADO, ADPGK, ADPRH, ADPRHL1, ADPRM, ADPRS, ADRA2B, ADRA2C, ADRB1, ADRB2, ADRM1,
ADSL, ADSS1, ADSS2, AEBP2, AEN, AFAP1, AFF1, AFF4, AFG3L1P, AFG3L2, AFMID, AFTPH, AGA, AGAP1, AGAP11, AGAP3, AGBL2, AGBL3, AGBL5, AGER, AGFG1, AGFG2, AGGF1, AGK, AGL,
AGMAT, AGO1, AGO2, AGO3, AGO4, AGPAT1, AGPAT2, AGPAT3, AGPAT4, AGPAT5, AGR2, AGR3, AGRN, AGTPBP1, AGTRAP, AHCTF1, AHCYL1, AHCYL2, AHDC1, AHI1, AHNAK, AHNAK2, AHR, AHSA1, AHSA2P,
AIDA, AIF1L, AIFM1, AIFM2, AIG1, AIMP1, AIMP2, AIP, AIRIM, AJM1, AJUBA, AK1, AK2, AK3, AK4, AK7, AK8, AK9, AKAP1, AKAP10, AKAP11, AKAP13, AKAP17A, AKAP5, AKAP7,
AKAP8, AKAP8L, AKAP9, AKIP1, AKIRIN1, AKIRIN2, AKR1A1, AKR1C1, AKR1E2, AKR7A2, AKT1, AKT1S1, AKT2, AKTIP, ALAD, ALAS1, ALCAM, ALDH16A1, ALDH18A1, ALDH1A3, ALDH1B1, ALDH1L2, ALDH3A2, ALDH3B1, ALDH4A1,
ALDH5A1, ALDH6A1, ALDH7A1, ALDH9A1, ALDOA, ALDOC, ALG1, ALG10, ALG10B, ALG11, ALG12, ALG13, ALG14, ALG2, ALG3, ALG5, ALG6, ALG8, ALG9, ALKBH1, ALKBH2, ALKBH3, ALKBH4, ALKBH5, ALKBH6,
ALKBH7, ALKBH8, ALMS1, ALOX12P2, ALOX15P1, ALPK1, ALS2, ALS2CL, ALYREF, AMACR, AMD1, AMDHD1, AMDHD2, AMER1, AMFR, AMH, AMIGO1, AMIGO2, AMIGO3, AMMECR1L, AMN1, AMOT, AMOTL1, AMOTL2, AMPD2,
AMT, AMZ1, AMZ2, AMZ2P1, ANAPC1, ANAPC10, ANAPC11, ANAPC13, ANAPC15, ANAPC16, ANAPC2, ANAPC4, ANAPC5, ANAPC7, ANG, ANGEL1, ANGEL2, ANGPTL4, ANGPTL5, ANK2, ANK3, ANKAR, ANKEF1, ANKFY1, ANKH,
ANKHD1, ANKHD1-EIF4EBP3, ANKIB1, ANKLE1, ANKLE2, ANKMY1, ANKMY2, ANKRA2, ANKRD10, ANKRD11, ANKRD12, ANKRD13A, ANKRD13B, ANKRD13C, ANKRD13D, ANKRD16, ANKRD17, ANKRD18A, ANKRD18B, ANKRD20A5P, ANKRD22, ANKRD23, ANKRD24, ANKRD26, ANKRD27,
ANKRD28, ANKRD31, ANKRD33B, ANKRD34A, ANKRD36, ANKRD36B, ANKRD37, ANKRD39, ANKRD40, ANKRD42, ANKRD44, ANKRD46, ANKRD49, ANKRD50, ANKRD52, ANKRD53, ANKRD54, ANKRD6, ANKRD9, ANKS1A, ANKS1B, ANKS3, ANKS6, ANKZF1, ANLN,
ANO10, ANO5, ANO6, ANO7, ANO8, ANO9, ANOS1, ANP32A, ANP32AP1, ANP32B, ANP32E, ANTXR1, ANXA1, ANXA11, ANXA2, ANXA2P2, ANXA2R, ANXA3, ANXA4, ANXA5, ANXA6, ANXA7, ANXA9, AOC2, AOC3,
AOPEP, AOX1, AP1AR, AP1B1, AP1G1, AP1G2, AP1M1, AP1M2, AP1S1, AP1S2, AP1S3, AP2A1, AP2A2, AP2B1, AP2M1, AP2S1, AP3B1, AP3B2, AP3D1, AP3M1, AP3M2, AP3S1, AP3S2, AP4B1, AP4E1,
AP4M1, AP4S1, AP5M1, AP5S1, AP5Z1, APAF1, APBA1, APBA3, APBB2, APBB3, APC, APEH, APEX1, APEX2, APH1A, APH1B, API5, APIP, APLF, APLP1, APLP2, APMAP, APOE, APOL2, APOLD1,
APOM, APOO, APOOL, APP, APPBP2, APPL1, APPL2, APRT, APTX, AQP11, AQR, AR, ARAF, ARAP1, ARAP2, ARC, ARCN1, AREG, AREL1, ARF1, ARF3, ARF4, ARF5, ARF6, ARFGAP1,
ARFGAP2, ARFGAP3, ARFGEF1, ARFGEF2, ARFGEF3, ARFIP1, ARFIP2, ARFRP1, ARG2, ARGLU1, ARHGAP1, ARHGAP10, ARHGAP11A, ARHGAP11B, ARHGAP12, ARHGAP17, ARHGAP18, ARHGAP19, ARHGAP19-SLIT1, ARHGAP21, ARHGAP24, ARHGAP26, ARHGAP27, ARHGAP29, ARHGAP33,
ARHGAP35, ARHGAP4, ARHGAP42, ARHGAP44, ARHGAP5, ARHGAP5-AS1, ARHGAP8, ARHGDIA, ARHGEF1, ARHGEF10, ARHGEF10L, ARHGEF11, ARHGEF12, ARHGEF16, ARHGEF17, ARHGEF18, ARHGEF19, ARHGEF2, ARHGEF25, ARHGEF26, ARHGEF26-AS1, ARHGEF28, ARHGEF3, ARHGEF37, ARHGEF38,
ARHGEF39, ARHGEF5, ARID1A, ARID1B, ARID2, ARID3A, ARID3B, ARID4A, ARID4B, ARID5A, ARID5B, ARIH1, ARIH2, ARIH2OS, ARK2N, ARL1, ARL11, ARL13B, ARL14EP, ARL15, ARL16, ARL17A, ARL2, ARL2-SNX15, ARL2BP,
ARL3, ARL4A, ARL4C, ARL4D, ARL5A, ARL5B, ARL6, ARL6IP1, ARL6IP4, ARL6IP5, ARL6IP6, ARL8A, ARL8B, ARL9, ARMC1, ARMC10, ARMC2, ARMC3, ARMC5, ARMC6, ARMC7, ARMC8, ARMC9, ARMCX1, ARMCX2,
ARMCX3, ARMCX4, ARMCX5, ARMCX5-GPRASP2, ARMCX6, ARMH1, ARMH3, ARNT, ARNT2, ARPC1A, ARPC1B, ARPC2, ARPC3, ARPC4, ARPC4-TTLL3, ARPC5, ARPC5L, ARPP19, ARRB1, ARRB2, ARRDC1, ARRDC1-AS1, ARRDC2, ARRDC3, ARRDC4,
ARSA, ARSB, ARSD, ARSG, ARSJ, ARSK, ART5, ARTN, ARV1, AS3MT, ASAH1, ASAH2B, ASAP1, ASAP2, ASAP3, ASB1, ASB13, ASB16, ASB16-AS1, ASB3, ASB6, ASB7, ASB8, ASB9, ASCC1,
ASCC2, ASCC3, ASCL1, ASCL2, ASF1A, ASF1B, ASH1L, ASH2L, ASIC1, ASIC3, ASL, ASMT, ASMTL-AS1, ASNS, ASNSD1, ASPH, ASPHD1, ASPHD2, ASPM, ASPSCR1, ASRGL1, ASS1, ASTE1, ASTN2, ASXL1,
ASXL2, ATAD1, ATAD2, ATAD2B, ATAD3A, ATAD3B, ATAD5, ATE1, ATF1, ATF2, ATF4, ATF5, ATF6, ATF6B, ATF7, ATF7IP, ATF7IP2, ATG10, ATG101, ATG12, ATG13, ATG14, ATG16L1, ATG16L2, ATG2A,
ATG2B, ATG3, ATG4A, ATG4B, ATG4C, ATG4D, ATG5, ATG7, ATG9A, ATIC, ATL1, ATL2, ATL3, ATM, ATMIN, ATN1, ATOH7, ATOX1, ATP10D, ATP11A, ATP11B, ATP13A1, ATP13A2, ATP1A1, ATP1A1-AS1,
ATP1B1, ATP1B3, ATP2A1, ATP2A2, ATP2A3, ATP2B4, ATP2C2, ATP5F1A, ATP5F1B, ATP5F1C, ATP5F1D, ATP5F1E, ATP5F1EP2, ATP5IF1, ATP5MC1, ATP5MC2, ATP5MC3, ATP5ME, ATP5MF, ATP5MF-PTCD1, ATP5MG, ATP5MJ, ATP5PB, ATP5PD, ATP5PF,
ATP5PO, ATP6AP1, ATP6AP2, ATP6V0A1, ATP6V0A2, ATP6V0B, ATP6V0C, ATP6V0D1, ATP6V0E1, ATP6V0E2, ATP6V1A, ATP6V1B2, ATP6V1C1, ATP6V1D, ATP6V1E1, ATP6V1F, ATP6V1G1, ATP6V1G2, ATP6V1H, ATP7A, ATP7B, ATP8A1, ATP8B1, ATP8B2, ATP8B3,
ATP9A, ATP9B, ATPAF1, ATPAF2, ATR, ATRAID, ATRIP, ATRN, ATRX, ATXN1, ATXN10, ATXN1L, ATXN2, ATXN2L, ATXN3, ATXN7, ATXN7L1, ATXN7L2, ATXN7L3, ATXN7L3B, AUH, AUNIP, AUP1, AURKA, AURKAIP1,
AURKAP1, AURKB, AVEN, AVIL, AVL9, AVPI1, AXDND1, AXIN1, AXIN2, AZI2, AZIN1, AZIN2, B2M, B3GALNT1, B3GALNT2, B3GALT2, B3GALT4, B3GALT6, B3GAT3, B3GLCT, B3GNT1, B3GNT2, B3GNT3, B3GNT4, B3GNT8,
B3GNT9, B4GALNT1, B4GALNT4, B4GALT1, B4GALT2, B4GALT3, B4GALT4, B4GALT5, B4GALT6, B4GALT7, B9D1, B9D2, BAAT, BABAM1, BABAM2, BACC1, BACE1, BACE2, BAD, BAG1, BAG2, BAG3, BAG4, BAG5, BAGE,
BAGE2, BAGE3, BAGE4, BAGE5, BAHCC1, BAHD1, BAIAP2, BAIAP2L1, BAIAP3, BAK1, BAMBI, BANF1, BANP, BAP1, BARD1, BARHL1, BARX2, BASP1, BATF, BAX, BAZ1A, BAZ1B, BAZ2A, BAZ2B, BBC3,
BBIP1, BBLN, BBOF1, BBS1, BBS10, BBS12, BBS2, BBS4, BBS5, BBS7, BBS9, BBX, BCAM, BCAP29, BCAP31, BCAR1, BCAR3, BCAS2, BCAS3, BCAS4, BCAT2, BCCIP, BCDIN3D, BCKDHA, BCKDHB,
BCKDK, BCL10, BCL11B, BCL2, BCL2L1, BCL2L11, BCL2L12, BCL2L13, BCL2L2, BCL2L2-PABPN1, BCL3, BCL6, BCL7A, BCL7B, BCL7C, BCL9L, BCLAF1, BCOR, BCR, BCS1L, BDH2, BDKRB2, BDNF-AS, BDP1, BECN1,
BEND3, BEND6, BET1, BET1L, BEX2, BEX4, BFAR, BFSP1, BGLAP, BHLHE40, BICD1, BICD2, BICDL1, BICDL2, BICDL3P, BID, BIK, BIN3, BIRC2, BIRC3, BIRC5, BIRC6, BIVM, BKGD, BLCAP,
BLM, BLMH, BLNK, BLOC1S1, BLOC1S1-RDH5, BLOC1S2, BLOC1S3, BLOC1S4, BLOC1S5, BLOC1S5-TXNDC5, BLOC1S6, BLVRA, BLVRB, BLZF1, BMAL1, BMAL2, BMI1, BMP1, BMP2K, BMP4, BMP6, BMP8A, BMP8B, BMPR1A, BMPR1B,
BMPR2, BMS1, BMS1P1, BMS1P4, BNIP1, BNIP2, BNIP3, BNIP3L, BNIPL, BOC, BOD1, BOD1L1, BOK, BOK-AS1, BOLA1, BOLA2, BOLA2B, BOLA3, BOLA3-DT, BOP1, BORA, BORCS6, BORCS7, BORCS7-ASMT, BPGM,
BPHL, BPNT1, BPTF, BRAF, BRAP, BRAT1, BRCA1, BRCA2, BRCC3, BRD1, BRD3, BRD7, BRD8, BRD9, BRF1, BRF2, BRI3, BRI3BP, BRICD5, BRINP2, BRINP3, BRIP1, BRIX1, BRK1, BRME1,
BRMS1, BRMS1L, BROX, BRPF1, BRPF3, BRSK2, BRWD1, BRWD1-AS1, BRWD3, BSCL2, BSDC1, BSG, BSN, BSN-DT, BSPRY, BST2, BTAF1, BTBD1, BTBD10, BTBD18, BTBD2, BTBD3, BTBD6, BTBD7, BTBD8,
BTBD9, BTC, BTD, BTF3, BTF3L4, BTG1, BTG2, BTG3, BTN2A1, BTN2A2, BTN2A3P, BTRC, BUB1, BUB1B, BUB3, BUD13, BUD31, BYSL, BZW1, BZW2, C10orf88, C10orf95, C11orf24, C11ORF48, C11orf52,
C11orf58, C11orf65, C11orf68, C11orf71, C11orf91, C11orf96, C12orf43, C12orf57, C12orf60, C12orf75, C14orf119, C14orf132, C14orf93, C15orf40, C15orf61, C16orf46, C16orf95, C17orf100, C17orf58, C17orf75, C18ORF21, C18orf32, C18orf54, C19orf12, C19orf25,
C19orf33, C19orf44, C19orf47, C19orf48P, C19orf53, C19orf73, C1D, C1GALT1, C1GALT1C1, C1orf115, C1orf122, C1orf159, C1orf174, C1orf198, C1orf21, C1orf210, C1orf216, C1orf220, C1orf226, C1orf35, C1orf50, C1orf52, C1orf53, C1orf56, C1orf74,
C1QBP, C1QTNF6, C1QTNF9, C20orf144, C20orf96, C21orf58, C21orf91, C22orf23, C22orf39, C22orf46P, C2CD2, C2CD2L, C2CD3, C2CD4A, C2CD4D, C2CD5, C2orf15, C2orf42, C2orf68, C2orf69, C2orf76, C3orf18, C3orf38, C3orf49, C3orf52,
C3orf62, C3orf70, C3orf80, C4orf33, C4orf36, C4orf46, C5, C5AR2, C5orf15, C5orf22, C5orf24, C5orf34, C5orf63, C6orf120, C6orf132, C6orf141, C6orf52, C6orf62, C6orf89, C7orf25, C8G, C8orf33, C8orf44, C8orf44-SGK3, C8orf48,
C8orf58, C8orf76, C8orf82, C9orf152, C9orf153, C9orf163, C9orf40, C9orf43, C9orf50, C9orf72, C9orf78, C9orf85, CA12, CA2, CA5B, CA5BP1, CA8, CAAP1, CAB39, CAB39L, CABCOCO1, CABIN1, CABLES1, CABLES2, CABYR,
CACFD1, CACHD1, CACNA1D, CACNA1F, CACNA1G, CACNA1H, CACNA1S, CACNA2D2, CACNB1, CACNB2, CACNB3, CACNG4, CACTIN, CACUL1, CACYBP, CAD, CADM1, CADM2, CADM4, CADPS2, CAGE1, CAHM, CALB1, CALCOCO1, CALCOCO2,
CALHM2, CALM1, CALM2, CALM3, CALR, CALR3, CALU, CAMK1, CAMK1D, CAMK2D, CAMK2G, CAMK2N1, CAMK2N2, CAMKK1, CAMKK2, CAMKMT, CAMLG, CAMSAP1, CAMSAP2, CAMSAP3, CAMTA1, CAMTA2, CAND1, CANT1, CANX,
CAP1, CAP2, CAPN1, CAPN10, CAPN13, CAPN15, CAPN5, CAPN7, CAPNS1, CAPRIN1, CAPRIN2, CAPS, CAPS2, CAPZA1, CAPZA2, CAPZB, CARD10, CARD19, CARD8, CARD9, CARF, CARHSP1, CARINH, CARM1, CARNMT1,
CARS1, CARS2, CASC2, CASC3, CASD1, CASK, CASKIN2, CASP2, CASP3, CASP6, CASP7, CASP8, CASP8AP2, CASP9, CASS4, CAST, CASZ1, CAT, CATSPER2, CATSPER2P1, CATSPER3, CATSPERD, CATSPERE, CATSPERG, CAV1,
CAV2, CBARP, CBFA2T2, CBFB, CBL, CBLB, CBLC, CBLL1, CBLN3, CBR1, CBR3, CBR4, CBS, CBX1, CBX2, CBX3, CBX3P2, CBX5, CBX6, CBX7, CBX8, CBY1, CC2D1A, CC2D1B, CC2D2A,
CC2D2B, CCAR1, CCAR2, CCDC102A, CCDC102B, CCDC106, CCDC107, CCDC110, CCDC112, CCDC117, CCDC12, CCDC120, CCDC121, CCDC122, CCDC124, CCDC126, CCDC127, CCDC13, CCDC134, CCDC136, CCDC137, CCDC138, CCDC14, CCDC142, CCDC144A,
CCDC144BP, CCDC144CP, CCDC146, CCDC148, CCDC15, CCDC150, CCDC157, CCDC159, CCDC163, CCDC167, CCDC169, CCDC169-SOHLH2, CCDC17, CCDC170, CCDC171, CCDC174, CCDC175, CCDC18, CCDC180, CCDC183, CCDC184, CCDC186, CCDC22, CCDC24, CCDC25,
CCDC28A, CCDC28B, CCDC32, CCDC34, CCDC38, CCDC39, CCDC40, CCDC43, CCDC47, CCDC50, CCDC51, CCDC57, CCDC59, CCDC6, CCDC61, CCDC62, CCDC66, CCDC68, CCDC69, CCDC7, CCDC71, CCDC71L, CCDC74A, CCDC74B, CCDC77,
CCDC78, CCDC80, CCDC82, CCDC83, CCDC85A, CCDC85B, CCDC85C, CCDC86, CCDC87, CCDC88A, CCDC88C, CCDC89, CCDC9, CCDC90B, CCDC92, CCDC93, CCDC97, CCDC9B, CCER1, CCM2, CCNA2, CCNB1, CCNB1IP1, CCNB2, CCNC,
CCND1, CCND3, CCNDBP1, CCNE1, CCNE2, CCNF, CCNG1, CCNG2, CCNH, CCNI, CCNJ, CCNJL, CCNK, CCNL1, CCNL2, CCNO, CCNT1, CCNT2, CCNYL1, CCP110, CCPG1, CCR10, CCRL2, CCS, CCSAP,
CCSER1, CCSER2, CCT2, CCT3, CCT4, CCT5, CCT6A, CCT6A2P, CCT6A3P, CCT6B, CCT7, CCT8, CCZ1, CCZ1B, CD151, CD164, CD164L2, CD1D, CD209, CD274, CD276, CD2AP, CD2BP2, CD300LB, CD302,
CD320, CD44, CD46, CD47, CD55, CD58, CD59, CD63, CD68, CD7, CD79A, CD81, CD82, CD83, CD8A, CD9, CD99L2, CD99P1, CDADC1, CDAN1, CDC123, CDC14A, CDC14B, CDC16, CDC20,
CDC23, CDC25A, CDC25B, CDC25C, CDC26, CDC27, CDC34, CDC37, CDC37L1, CDC40, CDC42, CDC42BPA, CDC42BPB, CDC42BPG, CDC42EP1, CDC42EP2, CDC42EP3, CDC42EP4, CDC42EP5, CDC42SE1, CDC42SE2, CDC45, CDC5L, CDC6, CDC7,
CDC73, CDCA2, CDCA3, CDCA4, CDCA5, CDCA7, CDCA7L, CDCA8, CDH1, CDH18, CDH24, CDH3, CDHR2, CDHR5, CDIN1, CDIPT, CDK1, CDK10, CDK11A, CDK11B, CDK12, CDK13, CDK16, CDK17, CDK18,
CDK19, CDK2, CDK20, CDK2AP1, CDK2AP2, CDK3, CDK4, CDK5, CDK5R1, CDK5R2, CDK5RAP1, CDK5RAP2, CDK5RAP3, CDK7, CDK8, CDK9, CDKAL1, CDKL1, CDKL2, CDKL3, CDKL4, CDKL5, CDKN1B, CDKN1C, CDKN2A,
CDKN2AIP, CDKN2B, CDKN2B-AS1, CDKN2C, CDKN2D, CDKN3, CDNF, CDON, CDPF1, CDR2, CDR2L, CDRT15, CDRT15P3, CDS1, CDS2, CDV3, CDYL2, CEACAM21, CEACAM5, CEBPA, CEBPB, CEBPD, CEBPG, CEBPZ, CEL,
CELF1, CELF4, CELF6, CELSR1, CELSR2, CELSR3, CEMP1, CENATAC, CEND1, CENPA, CENPB, CENPBD1P, CENPC, CENPE, CENPF, CENPH, CENPI, CENPK, CENPL, CENPM, CENPN, CENPO, CENPP, CENPQ, CENPS,
CENPS-CORT, CENPT, CENPU, CENPV, CENPW, CEP104, CEP112, CEP120, CEP126, CEP131, CEP135, CEP15, CEP152, CEP162, CEP164, CEP170, CEP170B, CEP170P1, CEP19, CEP192, CEP250, CEP290, CEP295, CEP350, CEP41,
CEP44, CEP55, CEP57, CEP57L1, CEP63, CEP68, CEP70, CEP72, CEP76, CEP78, CEP83, CEP85, CEP89, CEP95, CEP97, CEPT1, CERCAM, CERKL, CERS1, CERS2, CERS4, CERS5, CERS6, CES2, CETN2,
CETN3, CETN4P, CFAP119, CFAP126, CFAP141, CFAP157, CFAP184, CFAP20, CFAP206, CFAP20DC, CFAP210, CFAP221, CFAP263, CFAP276, CFAP298, CFAP300, CFAP36, CFAP410, CFAP418, CFAP43, CFAP45, CFAP52, CFAP53, CFAP57, CFAP58,
CFAP61, CFAP68, CFAP70, CFAP97, CFAP97D1, CFD, CFDP1, CFL1, CFL1P1, CFL2, CFLAR, CGB7, CGGBP1, CGN, CGREF1, CGRRF1, CHAC1, CHAC2, CHADL, CHAF1A, CHAF1B, CHAMP1, CHCHD1, CHCHD10, CHCHD2,
CHCHD3, CHCHD4, CHCHD5, CHCHD6, CHCHD7, CHD1, CHD1L, CHD2, CHD3, CHD4, CHD5, CHD6, CHD7, CHD8, CHD9, CHDH, CHEK1, CHEK2, CHERP, CHFR, CHIC1, CHIC2, CHKA, CHKB, CHKB-CPT1B,
CHLSN, CHM, CHMP1A, CHMP1B, CHMP2A, CHMP2B, CHMP3, CHMP4A, CHMP4B, CHMP4C, CHMP5, CHMP6, CHN1, CHORDC1, CHP1, CHPF, CHPF2, CHPT1, CHRAC1, CHRNA10, CHRNA5, CHRNA7, CHRNE, CHRNG, CHST1,
CHST10, CHST12, CHST14, CHST15, CHST3, CHST7, CHST8, CHSY1, CHSY3, CHTF18, CHTF8, CHTOP, CHUK, CHURC1, CHURC1-FNTB, CIAO1, CIAPIN1, CIART, CIB1, CIB2, CIB3, CIC, CIDEB, CIDECP1, CILP2,
CIMIP6, CINP, CIPC, CIRBP, CIRBP-AS1, CIRSR, CISD1, CISD2, CISD3, CISH, CIT, CITED2, CITED4, CIZ1, CKAP2, CKAP2L, CKAP4, CKAP5, CKB, CKLF, CKLF-CMTM1, CKMT1A, CKMT1B, CKS1B, CKS2,
CLASP1, CLASP2, CLASRP, CLBA1, CLCC1, CLCF1, CLCN2, CLCN3, CLCN4, CLCN5, CLCN6, CLCN7, CLDN12, CLDN15, CLDN23, CLDN3, CLDN4, CLDN5, CLDN7, CLDN9, CLDND1, CLDND2, CLEC11A, CLEC16A, CLGN,
CLIC2, CLIC3, CLIC4, CLINT1, CLIP1, CLIP2, CLIP3, CLK1, CLK2, CLK2P1, CLK4, CLMB, CLN3, CLN5, CLN6, CLN8, CLNS1A, CLOCK, CLP1, CLPB, CLPP, CLPTM1, CLPTM1L, CLPX, CLSPN,
CLSTN1, CLSTN2, CLSTN3, CLTA, CLTB, CLTC, CLTCL1, CLU, CLUH, CLUHP3, CLUL1, CLYBL, CMAHP, CMAS, CMBL, CMC1, CMC2, CMC4, CMIP, CMPK1, CMPK2, CMSS1, CMTM3, CMTM4, CMTM6,
CMTM7, CMTM8, CMTR1, CMTR2, CMYA5, CNBP, CNDP2, CNEP1R1, CNIH1, CNIH2, CNIH4, CNKSR1, CNKSR3, CNN2, CNNM1, CNNM2, CNNM3, CNNM4, CNOT1, CNOT10, CNOT11, CNOT2, CNOT3, CNOT4, CNOT6,
CNOT6L, COA8, COQ8A, COQ8B, COXFA4L3, CPAP, CPLANE1, CRYBG1, CSTPP1, CYBC1, CYREN, CZIB, DCPH1, DEMA1, DEPP1, DIPK2A, DMAC2, DMAC2L, DNAAF19, DNAAF8, DNAAF9, DNAI7, DOCK8-AS1, DORIP1, DRC12,
EMSY, EPCIP-AS1, EPOP, ERG28, FAAP100, FAAP24, FAM174C, FAM194C, FAM241A, FAM241B, FBXW10B, FERRY3, FIMP1, FIRRM, FMC1, FREY1, FSAF1, GATD3, GCNA, GET3, GOLM2, GON7, GPAT3, GPAT4, GPRASP3,
GRK2, GRK3, HAPSTR1, HDHD5, HDHD5-AS1, HDIP1, HIKESHI, HPF1, HROB, IFT38, IFTAP, ILRUN, INAVA, INTS13, INTS15, IRX2-DT, JHY, KCNJ5-AS1, KICS2, KNL1, KYAT1, KYAT3, LIAT1, LINC02875, LINC02878,
LINC02897, LINC02908, LINC02913, LINC03124, LTAP1, MACIR, MAIP1, MAPDA, MCUB, MEIOC, METTL26, MICOS13, MIR1915HG, MISO1, MIX23, MOSMO, MRNIP, MTNAP1, MTRES1, MTRFR, MYG1, NAXD, NAXE, NCBP3, NDUFAF8,
NICOL1, NKAPD1, NOCT, NOPCHAP1, ODAD1, ODAD3, ODR4, PCOTH, PEX39, PGCKA1, PGGHG, PHAF1, PIERCE1, POLR1G, PRMT2IP, PRXL2C, QNG1, QTGAL, RAB5IF, RBIS, REX1BD, RIMOC1, RIOX1, RLIG1, RMC1,
RMP64, RNF32-DT, RPP38-DT, RRM2, RTL10, RTRAF, RUSF1, S1PR3, SAMTOR, SELENOH, SGF29, SHFL, SHLD1, SLF1, SLIRP-OT1, SMIM29, SNHG32, SPACA9, SPACDR, SPATA31G1, SPATA46, SPINDOC, SPMAP1, SPMIP5, SPOUT1,
SPRING1, STMP1, STPG4, SVBP, TEDC1, TEDC2, TEKTIP1, TERB1, TIMM29, TLE5, TMEM250, TMEM267, TMEM268, TOP6BL, TRAPPC14, TRIR, TRMO, TSLIG2, TWNK, UQCC4, UQCC6, UTP4, VMA22, VPS35L, VPS50,
WASHC3, WDCP, XTBD1, YJU2, YJU2B, YWHAH-AS1, ZFTA, ZNF22-AS1, ZNG1A, ZNG1B, ZNG1C, ZNG1E

Set: POLR2A_MCF-7_hg19_3
